Organism: Homo sapiens
Source: GenCC gene-disease validity submissions

Genes (15):
- TGFB3 (transforming growth factor beta 3): supportive (autosomal dominant, Orphanet) PMID:20301310
- CDH2 (cadherin 2): supportive (autosomal dominant, Orphanet) PMID:28280076
- PLN (phospholamban): supportive (autosomal dominant, Orphanet) PMID:25820315
- JUP (junction plakoglobin): supportive (autosomal dominant, Orphanet) PMID:20301310
- FLNC (filamin C): supportive (autosomal dominant, Orphanet) PMID:31924696
- DSP (desmoplakin): supportive (autosomal dominant, Orphanet) PMID:20301310
- CTNNA3 (catenin alpha 3): supportive (autosomal dominant, Orphanet) PMID:23136403
- TMEM43 (transmembrane protein 43): supportive (autosomal dominant, Orphanet) PMID:20301310
- LDB3 (LIM domain binding 3): supportive (autosomal dominant, Orphanet) PMID:25041374
- LMNA (lamin A/C): supportive (autosomal dominant, Orphanet) PMID:22199124 PMID:23736219
- DSC2 (desmocollin 2): supportive (autosomal dominant, Orphanet) PMID:20301310
- TTN (titin): supportive (autosomal dominant, Orphanet) PMID:21810661
- DSG2 (desmoglein 2): supportive (autosomal dominant, Orphanet) PMID:20301310
- TAX1BP3 (Tax1 binding protein 3): supportive (autosomal dominant, Orphanet) PMID:39963794
- PKP2 (plakophilin 2): supportive (autosomal dominant, Orphanet) PMID:20301310

Disease: familial isolated arrhythmogenic ventricular dysplasia, right dominant form
Identifier: MONDO:0017403
